spermatogenic failure 92
Homo sapiens, Rat Genome Database disease ontology annotations

A spermatogenic failure characterized by asthenozoospermia that has material basis in homozygous mutation in the LRRC23 gene on chromosome 12p13.31.

Identifier: DOID:0070591
Synonyms: SPGF92
Parent terms: is a autosomal recessive disease; is a spermatogenic failure
Evidence codes: IAGP association of genotype and phenotype

Genes annotated directly (1):
- LRRC23 (leucine rich repeat containing 23): IAGP from ClinVar; IAGP from OMIM
